ABplapaaap
Caenorhabditis elegans, Alliance of Genome Resources curated wild-type expression

embryonic cell

Identifier: WBbt:0006317
Parent terms: is a embryonic cell

Genes expressed here (3):
- egl-18 (Putative transcription factor egl-18): (Nematoda Life Stage, in situ reporter) PMID:11532911
- elt-6 (Transcription factor elt-6): (Nematoda Life Stage, in situ reporter) PMID:11532911
- ten-1 (EGF-like domain-containing protein;Teneurin-1;Tox-GHH domain-containing protein): (Nematoda Life Stage, in situ reporter) PMID:15936327
